Organism: Homo sapiens
Source: miEAA, HMDD precursor

microRNAs (16):
- hsa-mir-126
- hsa-mir-141
- hsa-mir-145
- hsa-mir-186
- hsa-mir-200b
- hsa-mir-200c
- hsa-mir-205
- hsa-mir-21
- hsa-mir-22
- hsa-mir-221
- hsa-mir-27a
- hsa-mir-29a
- hsa-mir-29c
- hsa-mir-3151
- hsa-mir-34a
- hsa-mir-451a

microRNA set: Malignant Neoplasms [unspecific]
